Organism: Homo sapiens
Source: Gene Ontology annotations
Aspect: biological process
Evidence codes: IEA electronic annotation; IMP mutant phenotype; ISS sequence or structural similarity

Genes annotated directly (3):
- FTO (FTO alpha-ketoglutarate dependent dioxygenase): involved in, IMP PMID:26287746
- SIRT1 (sirtuin 1): involved in, ISS; IEA
- LEP (leptin): involved in, ISS; IEA

Further genes annotated to more specific terms (24):
BCAT2, BMP7, CBX4, EP300, FFAR4, FLCN, FNDC5, HNRNPU, INS, METRNL, MIR128-1, NAPEPLD, OVOL2, PIM1, PIN1, PTGS2, RREB1, SIX1, SLC7A10, SOX13, TFE3, TRPV4, VSTM2A, ZBTB7B

GO term: regulation of brown fat cell differentiation
Any process that modulates the rate, frequency, or extent of brown fat cell differentiation. Brown fat cell differentiation is the process in which a relatively unspecialized cell acquires specialized features of a brown adipocyte, an animal connective tissue cell involved in adaptive thermogenesis. Brown adipocytes contain multiple small droplets of triglycerides and a high number of mitochondria.
Identifier: GO:0090335
Parent terms: is a regulation of fat cell differentiation
Regulates: regulates brown fat cell differentiation
Child terms with annotated genes: positive regulation of brown fat cell differentiation (17); negative regulation of brown fat cell differentiation (7)
